Organism: Caenorhabditis elegans
Source: WormEnrichr library Coexpression Predicted GO Biological Process 2018
Set type: genes predicted for the term from their co-expression with genes already linked to it

Genes (200):
unc-73, lgc-57, unc-77, mec-18, unc-10, gcy-22, aat-5, ptl-1, cpna-5, hda-4, cdkl-1, unc-14, lite-1, acr-5, exc-5, tbc-8, gpcp-1, sea-2, fbxl-1, cal-4, Y65B4A.2, rga-6, npr-14, flp-3, clp-4,
F43C9.2, irk-1, dop-1, cha-1, rbf-1, unc-18, myrf-2, tyra-3, ser-3, cebp-1, mak-1, daf-4, sod-4, lin-2, pde-1, slo-2, ins-17, F26A3.4, lgc-4, sma-9, unc-94, jnk-1, gar-2, mgl-3, dop-6,
kin-1, unc-103, exc-7, cmk-1, eat-4, egl-8, ida-1, pde-4, egl-21, let-756, syx-2, dop-3, unc-64, mnk-1, unc-104, snt-3, twk-7, plc-1, ncx-4, unc-25, trk-1, npr-27, hlh-30, egl-44, snn-1,
npr-18, unc-43, scd-2, kcnl-2, gpa-3, prk-1, pde-6, madd-2, daf-7, lgc-56, npr-16, unc-80, nca-2, qui-1, tmem-107, gbb-1, marc-5, mec-9, inpp-1, nlp-14, unc-58, egl-47, svh-5, glr-1, mdl-1,
abts-3, C24A8.6, mef-2, C01C4.3, syd-1, cdka-1, olrn-1, unc-9, mml-1, kcc-2, trp-1, unc-79, npr-28, mak-2, kin-29, sek-1, klc-2, C18B12.4, srh-268, flp-9, nlg-1, ptp-3, tax-6, daf-5, kpc-1,
unc-53, acr-6, lgc-41, bug-1, pde-3, ckk-1, vhp-1, tpa-1, pmk-3, tbc-18, twk-17, unc-49, sbt-1, ipla-2, twk-43, madd-4, F21D12.3, unc-36, dep-1, ets-4, zip-2, camt-1, acr-19, cab-1, mps-1,
cpna-4, nipi-3, hlh-11, M03C11.1, npr-3, mcp-1, mec-7, klu-2, capa-1, lgc-38, hif-1, unc-7, ncx-5, dop-2, lgc-58, gcy-18, gpa-7, nhr-6, unc-13, exp-1, mec-1, lgc-31, pdfr-1, ser-2, acr-2,
dop-5, lin-59, nlp-1, gbb-2, acy-2, ncr-1, F10E7.9, cka-2, snt-5, lgc-39, tom-1, glc-3, unc-2, gcy-32, snt-4, irg-2, twk-13, sad-1, ckr-2, sol-1, unc-108, tmc-1, kvs-1, lin-14, snet-1

Set: regulation of cell death (GO:0010941)
